# Hypoparathyroidism

Organism: Homo sapiens
Source: Enrichr library Rare Diseases AutoRIF ARCHS4 Predictions
Set type: genes associated with a disease
Resource: https://amp.pharm.mssm.edu/geneshot/

Genes (200):
ABCD1, ADRM1, AKT1, AKT1S1, AMDHD2, ANAPC2, ANKRD52, ANXA11, AP1B1, AP3D1, APH1A, ARFGAP1, ARHGEF11, ARHGEF2, ATAD3A, ATP13A1, ATXN2L, BAG6, BAX, BCL3, CAPN1, CAPN15, CAPNS1, CAPZB, CARM1,
CD81, CDC34, CDC37, CENPB, CHERP, CHMP4B, CIZ1, CLASRP, CLCN7, CLPTM1, CLUH, CMTR1, CNOT3, CORO1B, CPSF1, CSNK1G2, CTSZ, DCAF15, DDX54, DHX37, DNM2, DOT1L, DPP7, DUS1L, EIF3B,
EIF4G1, EIF4H, EML3, ERF, FBRS, FBXL19, FBXL6, FLII, FURIN, GAA, GAK, GANAB, GATAD2A, GCN1, GNB2, GRAMD1A, GRINA, GRN, GSK3A, HCFC1, HIRA, HNRNPL, HNRNPUL1, IKBKG, ILRUN,
INF2, INPPL1, INTS1, IRAK1, ISOC2, KDM5C, KHSRP, KIAA2013, KLF16, KMT2B, LAMP1, LMF2, LONP1, LRRC59, MAFG, MAN2B1, MAP2K2, MAPKAPK2, MAZ, MBD3, MED15, MED25, MEPCE, MGAT1, MGAT4B,
MINK1, MOGS, MOV10, MYO9B, NACC1, NAGLU, NCLN, NDOR1, NECTIN2, NELFB, NPLOC4, NUCB1, OAZ1, OGFR, P4HB, PACSIN2, PCNX3, PCYT2, PES1, PGAP6, PHF19, PHRF1, PIEZO1, PIM3, PLEKHM2,
PLXNB2, PNPLA6, POLD1, POLRMT, POM121, PPIF, PPP1R12C, PPP6R1, PPP6R2, PRPF19, PRRC2A, PSMD3, PTBP1, PTPN23, RAB1B, RAB35, RAB5C, RANGAP1, RAVER1, REPIN1, REXO1, RNF40, RNH1, SART1, SBF1,
SBNO2, SCAF1, SCRIB, SCYL1, SDF4, SENP3, SEPTIN9, SETD1A, SF3A2, SLC25A1, SLC27A4, SLC38A10, SLC4A2, SMARCD2, SMG5, SMPD4, STRN4, SUPT5H, SUPT6H, SZRD1, TAOK2, TBC1D9B, TICAM1, TMBIM1, TMEM129,
TMEM214, TMEM250, TMEM259, TMEM63B, TNIP1, TOM1, TRAF7, TRIM28, TRIP10, TRIP6, U2AF2, UNC93B1, UPF1, USF2, USP19, VARS1, VPS37C, XAB2, ZDHHC5, ZNF316, ZNF598, ZNF768, ZNF777, ZNF787, ZNF865
